Organism: Mus musculus
Source: MSigDB 2026.2.Mm, Mammalian Phenotype Ontology

Members (31):
- App (amyloid beta precursor protein)
- Arhgap35 (Rho GTPase activating protein 35)
- Arx (aristaless related homeobox)
- Bhlhe22 (basic helix-loop-helix family, member e22)
- Cables1 (CDK5 and Abl enzyme substrate 1)
- Dcc (DCC netrin 1 receptor)
- Dclk1 (doublecortin-like kinase 1)
- Draxin (dorsal inhibitory axon guidance protein)
- Enah (ENAH actin regulator)
- Fgf2 (fibroblast growth factor 2)
- Gli3 (GLI-Kruppel family member GLI3)
- Hesx1 (homeobox gene expressed in ES cells)
- Itpr3 (inositol 1,4,5-triphosphate receptor 3)
- Lhx5 (LIM homeobox protein 5)
- Map1b (microtubule-associated protein 1B)
- Marcks (myristoylated alanine rich protein kinase C substrate)
- Ndst1 (N-deacetylase/N-sulfotransferase (heparan glucosaminyl) 1)
- Nfia (nuclear factor I/A)
- Nfix (nuclear factor I/X)
- Nr2f1 (nuclear receptor subfamily 2, group F, member 1)
- Ntn1 (netrin 1)
- Prdm8 (PR domain containing 8)
- Robo1 (roundabout guidance receptor 1)
- Shtn1 (shootin 1)
- Slx1b (structure-specific endonuclease subunit SLX1B)
- Sox3 (SRY (sex determining region Y)-box 3)
- Taok2 (TAO kinase 2)
- Trim67 (tripartite motif-containing 67)
- Usp14 (ubiquitin specific peptidase 14)
- Zfp423 (zinc finger protein 423)
- Zg16 (zymogen granule protein 16)

Gene set: MP_ABNORMAL_HIPPOCAMPAL_COMMISSURE_MORPHOLOGY
any structural anomaly of the triangular subcallosal plate of commissural fibers resulting from the converging of the right and left fornix bundles which exchange numerous fibers and which curve back in the contralateral fornix to end in the hippocampus of the opposite side
Exact source: MP:0008221
